Organism: Mus musculus
Source: TFLink, small- and large-scale evidence

Targets (27):
Cimip4 Adam15 Htr2c Odf2 Ank1 Tle4 H4c1 Fgf2 Uhrf2 Tmt1a Elfn1 Trim44 Zfp800 Acat2 Hrh3 Klf3 Mgat3 Fgf18 Cenpb Reps1 Got2 Nop56 Cacng2 Slc30a1 Acvr1b
Gnao1 Adgrl3

Transcription factor: Mbd1 (methyl-CpG binding domain protein 1)
